PMC8086363-12974 2021 2154 MOESM7 ESM.docx-0-ZNF558 ZNF558
Homo sapiens, Enrichr library Rummagene transcription factors

Study: PMC8086363
Set type: gene sets mined from supplementary tables of open-access papers
Resource: https://rummagene.com/

Genes (62):
- ZNF117 (zinc finger protein 117)
- MACF1 (microtubule actin crosslinking factor 1)
- CPVL (carboxypeptidase vitellogenic like)
- ANKRD13C (ankyrin repeat domain 13C)
- GGACT (gamma-glutamylamine cyclotransferase)
- TRIM3 (tripartite motif containing 3)
- ZNF490 (zinc finger protein 490)
- ZNF383 (zinc finger protein 383)
- ZNF728 (zinc finger protein 728)
- RGS9 (regulator of G protein signaling 9)
- LGR6 (leucine rich repeat containing G protein-coupled receptor 6)
- IRAK2 (interleukin 1 receptor associated kinase 2)
- SH3BGRL (SH3 domain binding glutamate rich protein like)
- PRSS23 (serine protease 23)
- ARHGEF10L (Rho guanine nucleotide exchange factor 10 like)
- TNFRSF8 (TNF receptor superfamily member 8)
- ZNF90 (zinc finger protein 90)
- PAK4 (p21 (RAC1) activated kinase 4)
- ITK (IL2 inducible T cell kinase)
- SKAP1 (src kinase associated phosphoprotein 1)
- DCAF4L2 (DDB1 and CUL4 associated factor 4 like 2)
- ZNF716 (zinc finger protein 716)
- AGAP1 (ArfGAP with GTPase domain, ankyrin repeat and PH domain 1)
- ZNF708 (zinc finger protein 708)
- GAB1 (GRB2 associated binding protein 1)
- ARFIP2 (ARF interacting protein 2)
- AARS2 (alanyl-tRNA synthetase 2, mitochondrial)
- TERF1 (telomeric repeat binding factor 1)
- S1PR1 (sphingosine-1-phosphate receptor 1)
- DCAF4 (DDB1 and CUL4 associated factor 4)
- PEX1 (peroxisomal biogenesis factor 1)
- MED7 (mediator complex subunit 7)
- DCAF4L1 (DDB1 and CUL4 associated factor 4 like 1)
- TRIM66 (tripartite motif containing 66)
- GPRASP1 (G protein-coupled receptor associated sorting protein 1)
- DPAGT1 (dolichyl-phosphate N-acetylglucosaminephosphotransferase 1)
- HEG1 (heart development protein with EGF like domains 1)
- PPP3R1 (protein phosphatase 3 regulatory subunit B, alpha)
- GK5 (glycerol kinase 5)
- UBOX5 (U-box domain containing 5)
- GPATCH2 (G-patch domain containing 2)
- DPP7 (dipeptidyl peptidase 7)
- ZNF718 (zinc finger protein 718)
- DOP1A (DOP1 leucine zipper like protein A)
- ZNF732 (zinc finger protein 732)
- SIRT5 (sirtuin 5)
- JAKMIP1 (janus kinase and microtubule interacting protein 1)
- SNPH (syntaphilin)
- ZNF595 (zinc finger protein 595)
- PPM1L (protein phosphatase, Mg2+/Mn2+ dependent 1L)
- ETFDH (electron transfer flavoprotein dehydrogenase)
- KLRC4-KLRK1 (KLRC4-KLRK1 readthrough)
- UEVLD (UEV and lactate/malate dehyrogenase domains)
- FAM133A (family with sequence similarity 133 member A)
- CCDC107 (coiled-coil domain containing 107)
- ZNF726 (zinc finger protein 726)
- BCKDHB (branched chain keto acid dehydrogenase E1 subunit beta)
- DCP1B (decapping mRNA 1B)
- FAM133B (family with sequence similarity 133 member B)
- OTULINL (OTU deubiquitinase with linear linkage specificity like)
- AK3 (adenylate kinase 3)
- KLRK1 (killer cell lectin like receptor K1)
